small molecule transport: increased (iron)
Candida albicans SC5314, Candida Genome Database phenotype annotations

Parent terms: is a small molecule transport: increased

Genes whose perturbation gives this phenotype (1):
- YFH1 (ferroxidase): null, homozygous diploid, classical genetics, elevated iron uptake PMID:15469520
